GO term: potassium:chloride symporter activity
Species: Pseudomonas aeruginosa PAO1
Database: Gene Ontology annotations
Description: Enables the transfer of a solute or solutes from one side of a membrane to the other according to the reaction: K+(out) + Cl-(out) = K+(in) + Cl-(in).
Identifier: GO:0015379
Parent terms: is a potassium ion transmembrane transporter activity; is a chloride:monoatomic cation symporter activity
Aspect: molecular function
Evidence codes: IEA electronic annotation

Genes annotated directly (1):
- trkH (potassium uptake protein TrkH): enables, IEA
